Set: positive regulation of gluconeogenesis
Species: Homo sapiens
Database: Harmonizome dataset GO Biological Process Annotations 2025
Description: Any process that activates or increases the frequency, rate or extent of gluconeogenesis. (Gene Ontology, GO_0045722)
Link: http://amigo.geneontology.org/amigo/term/GO:0045722
Set type: biological process
Association: gene-biological process associations from curated gene annotations
Measurement: association by literature curation

Genes (11):
ARPP19, DDB1, NNMT, PRKAG3, PTPN2, PRKAG2, SIRT1, PPARGC1A, SIRT7, FOXO1, PRKAG1
